Organism: Homo sapiens
Source: ChEA3, GTEx co-expression library
Content: the 300 genes whose expression follows the factor's most closely across GTEx samples

Co-expressed genes (300):
ALG11, ZNF322, ZNF84, ZNF225, MED1, ZNF221, RECQL, POMK, ZSCAN23, ZNF283, PRIMPOL, TAF1A, CHAMP1, UTP23, ALG10, ZNF625, PGBD4, ALG10B, MTDH, DNAJC13, NUP37, WDCP, POGLUT2, YY2, ZNF501,
ZNF699, RAD50, APOOL, MTX3, RIOK2, ASCC3, ANAPC1, ZNF234, VIRMA, MGAT2, POP1, TYW3, ZNF623, CASP8AP2, ZNF70, RNASEH1, CALU, RRAS2, THAP1, SAAL1, BAZ1B, ZNF805, DSCC1, NANP, SP2-AS1,
ZCCHC4, SEC23A, LINC00630, ZNF619, ZNF45, KLHL9, FCF1, ZNF670-ZNF695, ZCCHC9, ERCC8, FANCB, EIF2AK4, FBXO22, SLC7A6OS, EPRS1, METTL18, PCDHGB3, PARS2, PRKDC, TARS1, ZBTB38, RAB3GAP2, MFAP1, IGF2BP3, ZNF573,
TNPO1, DARS2, MBTPS2, GART, ZNF790, DNAAF10, HMGN4, ZSCAN21, MTERF1, HEATR1, PTCD2, TRMT61B, LCMT2, POLH, PCDHGB4, HAUS1, PURA, SHQ1, CYB5R5, PCDHGA11, TMA16, KTI12, QNG1, ITGB1, YME1L1,
DPH5, TRIM56, DCUN1D5, METTL15, AP3M1, SRSF10, SNRPB2, CENPI, MTREX, POLR2B, YARS2, EDA2R, JRKL, ZNF597, TRIM44, EMC1, CDK4, KIAA1586, SLC16A1-AS1, TRPM7, POLR1F, SLX4IP, GTF2H2C, ZNF354C, ZNF287,
RBM27, CHEK1, NAA15, TAF2, DDX18, ICE1, METTL2A, PCDHGA7, ZNF845, PUS7L, SMG8, FBXO5, CDC23, ZNF480, TRAM2, ZNF155, SMC2, MED20, GTF2H3, GEMIN5, SNRPE, POLK, SMG1P6, ZNF527, ZNF570,
GPX8, TICAM2, EIF2S1, CENPL, ZNF485, KRR1, SEC23IP, C4orf46, UXT-AS1, GNAS-AS1, HCG11, WASHC5, UBE3C, GTF3C3, ZNF813, TIPRL, TSTD3P, RHBDD1, ERGIC2, ZNF132, ALKBH8, MAGOHB, CENPBD1P, LINC01775, BOLA2,
ZNF665, POLA1, SRR, GCC2-AS1, LSM1, DDX50, LLPH, UTP20, NUDCD1, TNPO3, EIF2S2, ZNF765, ARSK, TEFM, DBR1, TRIM32, ELAVL1, BRIX1, VRK2, CDC27, SCAF11, UTP14A, GAS6-DT, GOPC, FERRY3,
CHML, CENPQ, TTF1, TIGD6, LNCTAM34A, POFUT1, CDC73, BCDIN3D, ZC3HAV1L, ZBTB11-AS1, YTHDF3, EEF1AKMT1, DDX6, ZNF850, SUCLG2-DT, ZNF891, USP34, ACTR8, TSR1, ABCE1, NOL11, PCGF6, CPSF2, DCAF13, ANKRD33B,
SZRD1, SRFBP1, FKBP14, TIGD7, DCBLD2, RPS17, SSB, GUSBP5, YAE1, ZNF724, TTC27, BTN2A3P, THG1L, HGH1, ZNF557, ZNF264, CIP2A, ZNF572, TRMT5, TIPIN, MRM2, CLMP, UTP14C, SNRPG, C5orf34,
DEK, IARS1, ATIC, ZNF669, WDR3, STXBP4, PAXIP1-AS2, TUBB, VPS26C, SMC1A, LYRM4-AS1, IKBIP, ZNF28, WDHD1, FAM120A, MRPL3, ZNF71, CCT5, NOC3L, ADAM9, OR7E12P, CWC27, SLC30A6, GTF2E1, CHRNA5,
YIPF5, ZNF35, ZSCAN12, LARP7, CCDC51, UGGT1, ERCC6L, GNPNAT1, SDAD1P1, KPNB1, WDR12, AIMP1, ARSJ, GNL3L, PITPNA-AS1, ZNF79, NME7, RAD1, EXO5, RFC4, ZNF526, DIS3, UBXN2A, CEP57L1, TGS1

Transcription factor: ZSCAN20 (zinc finger and SCAN domain containing 20)
